# PMC5354678-oncotarget-08-10531-s008.xlsx-Chea Down PIK3Ca Altered T test-Unnamed 11

Organism: Homo sapiens
Source: Enrichr library Rummagene signatures
Set type: gene sets mined from supplementary tables of open-access papers
Resource: https://rummagene.com/

Labelled down (34):
CERS2, CSRNP1, DCP1A, EPS15, FAM89B, FOXP4, KCNA2, KDM2B, LASP1, LSR, MAP3K11, MARK2, MTA2, NECTIN3, NRM, OAZ1, PHACTR4, PHTF2, PLCG2, PLPP5, PPP2R5B, PTPN20, RHOA, RPS6KA3, SKP2,
SLAMF7, SLC10A3, SLC26A6, SPG21, TCF3, TEAD1, TLNRD1, UBQLN2, ZDHHC20

Study: PMC5354678
